ABalpapaa
Caenorhabditis elegans, Alliance of Genome Resources curated wild-type expression

embryonic cell

Identifier: WBbt:0006386
Parent terms: is a embryonic cell

Genes expressed here (6):
- egl-18 (Putative transcription factor egl-18): (Nematoda Life Stage, in situ reporter) PMID:11532911
- hlh-2 (Helix-loop-helix protein hlh-2): (Nematoda Life Stage, immunohistochemistry) PMID:9187144
- pes-1 (Forkhead box protein pes-1): (Nematoda Life Stage, in situ reporter) PMID:8162851
- elt-6 (Transcription factor elt-6): (Nematoda Life Stage, in situ reporter) PMID:11532911
- cnd-1 (Neurogenic differentiation factor 1): (Nematoda Life Stage, in situ reporter) PMID:18587405
- pha-4 (Defective pharyngeal development protein 4): (Nematoda Life Stage, in situ reporter) PMID:18587405
